Organism: Homo sapiens
Source: ChEA3 tissue library, endocrine glands
Content: genes co-expressed with the factor in samples of this tissue

Co-expressed genes (300):
ABTB1, PPP1R12C, ITPKC, CIMAP1B, HLA-E, PARP12, SEMA6C, PPM1M, NFKB2, SPI1, GSDMD, FGR, APOL3, TYMP, MAP3K14, SEMA3G, EML3, WIPF1, ERG, TAP1, MICAL1, RRAD, SUN2, MAP3K11, MAP3K3,
LGI4, CLSTN3, STAT4, MEF2D, NCF2, SOCS3, INO80B, IRF7, TNFSF12, RASAL3, TMEM176B, IL32, TRIM47, ITM2A, CTSZ, TRPC4AP, ANXA11, PCDHGC3, MAP3K8, SIGIRR, RAB11FIP3, IFIH1, CCDC92, NBEAL2, MEDAG,
CTLA4, ETV6, CCDC9, GMIP, SECTM1, MAP3K6, PSMB8, HEBP2, MOB3C, TRIM8, MEOX1, CCL2, CLEC5A, BLVRA, TLE5, CCDC61, TNFRSF4, C11orf52, METRNL, SAFB, SFRP4, ZNF513, ICOS, CORO1A, HLA-F,
COL5A3, HLA-C, LCP2, CMTR1, PRRG2, DBNDD2, ZMYND15, ITGB7, ZAP70, CTSK, GSC, IL23A, SORBS3, MEOX2, LMTK1, PFKL, CD9, FBRS, VAMP8, FKBP8, WBP2, DENND1C, HLA-A, STAP1, CNN1,
SH2D2A, ZFPM1, GRAP, SERPINB1, FXYD1, HCG4P11, LEMD2, ADAM15, TLNRD1, TMEM43, PCOLCE, HDAC7, OSM, DUSP2, MCAM, TAMALIN, GBP2, EVA1C, CSNK1G2, FUS, ZNF653, TPPP3, GAK, DUSP22, P3H3,
NCF1B, ARRDC2, LIMS2, CXCR3, SAMSN1, RHOV, ZMIZ2, NPM2, STAT6, CD81, CEP131, STK25, ATP13A1, ABCA7, CITED4, CSRP1, CCR7, PPP2R5B, LZTR1, HSPA1A, IL4R, ZDHHC1, PTP4A3, HYI, FLOT1,
RASSF5, STK39, LMTK3, HIRIP3, FFAR3, TAF15, PI16, ENGASE, CNOT12, AEBP1, MAN2B1, SH3GLB2, PDLIM1, BHLHE40, SDR16C5, TGFB1, NOTCH3, CHI3L2, CCR5, GPSM3, C1QTNF1, NAA80, CCL8, VPS16, MINK1,
HYAL2, RING1, FHL3, TNFRSF1A, OLFML2B, TAB1, XAB2, TRIM26, CDIPT, CNNM3, STS, HSPA7, TRAF1, IVNS1ABP, RTKN, NDRG1, ATP2C1, TPSAB1, CD247, SH2D1A, SIPA1, LPL, KDM6B, HIP1R, SLC12A7,
DGKZ, LSR, CYGB, CLDN4, PRR14, CLEC10A, BATF, CALCOCO1, EFS, ACTR1B, PRRX1, CBLC, CD248, PDLIM7, EHBP1L1, LRCH4, PDE9A, MRTFA, EVL, NEDD9, SERPING1, ZNF777, RETREG1, ANO9, SHKBP1,
CAPNS1, TIGIT, DDRGK1, SEPTIN9, ITPKB, WNK2, MUS81, AGPAT2, GRK2, SHANK3, CD93, CAPZB, SUPT5H, PDE4A, TUT1, CXXC1, MAP7D1, WNT2, PRKCSH, AGAP3, ZNF784, N4BP3, ADCY4, SDF4, TRIM69,
TRADD, C1QTNF5, NAGA, CD8A, DGKQ, PLEKHA4, ATP2A3, HDC, PIP5K1C, ABHD17A, MSL3, SLC12A4, TNK1, CAST, CPSF1, PTPRA, GNAI2, DYRK1B, CHD3, RAI2, IFNGR1, CDH23, GRIK5, SEPTIN5, CCAR2,
PCGF2, ZYX, LPAR2, PTMS, PRR36, TBL3, ITGB2, PCDHB6, TMEM176A, CLDN5, BAHCC1, OGFR, ZNF775, NCOR2, STX4, HCK, ABHD16B, SPSB1, HLA-DQB1, PTGDR, HLA-DPB1, SPINT1, CD40, PACSIN3, SLC2A9

Transcription factor: ARID5A (AT-rich interaction domain 5A)
